# sam68

Organism: Homo sapiens
Source: Harmonizome dataset GeneRIF Biological Term Annotations
Set type: biological term
Association: gene-biological term associations from literature-supported statements describing functions of genes
Measurement: association by literature curation

Genes (26):
- APC (APC regulator of Wnt signaling pathway)
- BCL2L1 (BCL2 like 1)
- CCND1 (cyclin D1)
- DDX3X (DEAD-box helicase 3 X-linked)
- DUSP11 (dual specificity phosphatase 11)
- EIF5A (eukaryotic translation initiation factor 5A)
- FYN (FYN proto-oncogene, Src family tyrosine kinase)
- HNRNPK (heterogeneous nuclear ribonucleoprotein K)
- HSPB8 (heat shock protein family B (small) member 8)
- IL2RA (interleukin 2 receptor subunit alpha)
- INS (insulin)
- INSR (insulin receptor)
- KHDRBS1 (KH RNA binding domain containing, signal transduction associated 1)
- KIT (KIT proto-oncogene, receptor tyrosine kinase)
- LCK (LCK proto-oncogene, Src family tyrosine kinase)
- LEP (leptin)
- LEPR (leptin receptor)
- NFKB1 (nuclear factor kappa B subunit 1)
- PIK3R1 (phosphoinositide-3-kinase regulatory subunit 1)
- PLCG1 (phospholipase C gamma 1)
- PTK6 (protein tyrosine kinase 6)
- RACK1 (receptor for activated C kinase 1)
- SMN2 (survival of motor neuron 2, centromeric)
- SUMO1 (small ubiquitin like modifier 1)
- TIA1 (TIA1 cytotoxic granule associated RNA binding protein)
- XPO1 (exportin 1)
